Organism: Mus musculus
Source: miEAA, GO Annotations indirect mature

microRNAs (52):
- mmu-miR-876-5p
- mmu-miR-466i-3p
- mmu-miR-26a-5p
- mmu-miR-34b-5p
- mmu-miR-149-5p
- mmu-miR-3089-5p
- mmu-miR-541-5p
- mmu-miR-1192
- mmu-miR-546
- mmu-miR-329-3p
- mmu-miR-339-5p
- mmu-miR-758-3p
- mmu-miR-681
- mmu-miR-425-5p
- mmu-miR-298-5p
- mmu-miR-7a-5p
- mmu-miR-1195
- mmu-miR-9-5p
- mmu-miR-10b-5p
- mmu-miR-223-3p
- mmu-miR-495-3p
- mmu-miR-1199-5p
- mmu-miR-17-5p
- mmu-miR-24-3p
- mmu-miR-804
- mmu-miR-3065-5p
- mmu-miR-665-3p
- mmu-miR-1191a
- mmu-miR-324-3p
- mmu-miR-362-5p
- mmu-miR-344e-3p
- mmu-miR-410-3p
- mmu-miR-466q
- mmu-miR-362-3p
- mmu-miR-344d-3p
- mmu-let-7b-5p
- mmu-miR-466l-3p
- mmu-miR-3099-3p
- mmu-miR-709
- mmu-miR-1946a
- mmu-miR-297a-5p
- mmu-miR-378a-3p
- mmu-miR-1955-5p
- mmu-miR-3082-5p
- mmu-miR-19b-3p
- mmu-miR-340-5p
- mmu-miR-742-3p
- mmu-miR-190a-5p
- mmu-miR-7b-5p
- mmu-miR-10a-5p
- mmu-miR-136-5p
- mmu-miR-706

microRNA set: site of DNA damage (GO:0090734)
